# BATF3 (basic leucine zipper ATF-like transcription factor 3)

Organism: Homo sapiens
Source: ChEA3 tissue library, breast
Content: genes co-expressed with the factor in samples of this tissue

Co-expressed genes (300):
DTNBP1, RP11-529A4.7, RP11-19J5.1, RP11-790J24.2, RPL12P14, RP11-231E6.3, RP13-77O11.11, AC004129.7, UBTFL7, RP1-249C1.1, ZNF402P, SIGLEC31P, OR2J1, AC073135.8, CICP6, SEPTIN14P19, AC011998.2, AC096582.8, CYCSP23, CHST13, CICP20, RP11-155N3.4, EEF1GP3, IGKV1OR2-11, IGKV1OR2-9,
RP5-1046G13.2, AC114755.3, SLC5A10, PHB1P20, FXYD6P3, SF3A3P2, OR6K5P, RP11-513D4.1, ADAD1P2, CUX2P1, RP1-172N19.1, AC062022.1, RPSAP67, CTD-2342I9.1, FAM90A16, RP11-222O23.1, RP11-307N16.7, GS1-541M1.2, RP11-156F23.2, RP6-149D17.1, UGT1A11P, CDH15, RP11-505K1.1, CTAGE16P, OR1E2,
RP11-81M19.3, OR4R2P, NDUFB4P9, AC009238.6, IGLVV-66, CICP1, RP1-263J7.2, SLC20A1P2, HSH2D, CSDC2, GMCL2, RP5-859I17.3, RP11-185H22.1, FABP5P6, CTD-2108O9.4, TIMM9P3, RP11-758M4.3, AMHR2, INSL3, IGLVIV-66-1, RP11-70K10.2, BMP10, MRPS16P1, RP6-166C19.22, IMP3P2,
NBPF7P, SLC17A6, TRPC6P1, RP5-905H7.10, IGLV3-2, RP11-402L1.12, AC018442.1, SRGNP1, B3GALNT1P1, OR4R1P, FAM166AP6, RP3-344J20.3, RP4-555N2.4, CTB-23I7.3, SCG5, RP11-510P12.1, CR769776.3, MTND3P2, RP1-321E8.4, SLC9B1P3, MTHFD2P5, PHB1P7, ANKK1, AC006390.4, RP11-592H6.3,
RPL35AP32, AC005178.1, RP11-403I13.10, KCNB2, SRPK2P1, CDC50CP, ADH5P2, PRPH2, IL25, WBP2P1, FAM3B, OR2L9P, AC005730.2, LYPD6B, PRAMEF35P, EXD3, RPL9P5, CTD-2022H16.1, CLDN34, SLC20A1P3, PRSS27, ODF4, ATXN3L, OR4D10, TMCC1P1,
AC092718.1, DIAPH1, OR4T1P, OR5K4, NOL4, RP11-265D19.8, HES5, RP11-674E16.1, PDCL2, RP11-704M14.2, RP11-766F14.2, RP11-583F24.7, HCG9P5, AP000867.14, HMGN1P15, CTBP2P7, SSX8P, CICP27, KIRREL2, RP3-382I10.3, HOMER2P2, LYPLA2P3, RP11-313C15.2, RP13-228J13.9, RP4-799G3.2,
RP11-776A13.2, IGHVII-43-1D, ABCD1P3, AC005741.2, RP11-466J24.1, RPL23AP52, KCNH3, RP11-566K19.12, ST13P16, RP11-989E6.13, SGK2, CICP24, PRAMEF30P, OR10Q1, AC103563.2, RP11-794C22.2, NEPNP, RP11-399F4.1, KIN, OR7E29P, RPL7P49, GKN2, RP11-325K19.3, RP11-347C12.3, BTF3P15,
RP11-528A4.3, RPL12P31, MAP2K6, IGBP1P4, CNDP1, PAPLN, SLC9B1P4, KIFAP3, HSPA8P13, MROH2A, CD163L1, CLBA1, FABP5P1, RP11-83M16.4, PNLIPP1, DNLZ, RP11-723O4.6, VDAC1P4, ABI3, CTSLP8, CDRT15P2, TSGA13, AC079395.1, ARF4P2, TPTE2P6,
RANGRF, RP11-23J9.3, PNMA6B, RP11-92C4.4, FOXO1B, RP11-386I23.1, TMEM82, AMD1P4, OR7E99P, CTD-2060F24.1, CTD-2290C23.2, KLHL17, NTAN1P3, CH17-13I23.1, AKAP17BP, RAB28P1, TMEM132E, SLC22A14, CCL23, OR2W2P, RP1-57E3.1, FAM74A4, ZNF157, CICP9, RP11-548K12.8,
IGHV3OR15-7, RP11-293B7.1, RP11-553E24.1, TEKT5, TAS2R38, OR13Z2P, RP11-640N20.6, RP11-152C15.1, RP11-632K21.6, MYL6P1, KPNA7, FER1L6, RPS27P20, RP11-401G5.1, EXTL3, RP11-709A23.2, OOEP, LGALS9B, DCDC2B, SPIB, IL36A, OR5D15P, YBX1P5, TNNI3, OR13A1,
PDE6A, TMEM132C, RPL30P11, CTD-2651C21.3, RP11-114H24.2, BCL2L12P1, KRT19P2, KRT18P18, TRIM51EP, RPL12P32, RPL35AP30, RP11-529A4.12, ARHGAP23P1, KCNK5, BOLA3P4, PPP1R3G, RP3-407E4.3, KRT90P, APOC4, XXBAC-B476C20.11, RP11-20D14.4, FRG2KP, BCAR1P1, CDRT15L2, ATP5MGP7,
MYCBPAP, GOLGA2P6, EZR, PSMC1P12, RPS10P27, OR5H4P, KRTAP17-1, RP11-179H18.5, KRT19P4, RP11-111A24.2, ANKUB1, RP11-440D17.1, OGFOD1P1, RP11-336N8.3, UGT1A12P, RPS12P24, RP11-411B10.4, RPL34P18, PDE1B, RP11-542E6.3, RP11-796L2.1, PHB1P8, RP11-614F17.1, XXBAC-BPG118E17.10, SPDYE14
